Organism: Homo sapiens
Source: miEAA, GO Annotations indirect mature

microRNAs (876):
hsa-let-7a-5p, hsa-let-7b-5p, hsa-let-7c-5p, hsa-let-7e-5p, hsa-let-7f-2-3p, hsa-miR-1-3p, hsa-miR-100-5p, hsa-miR-101-3p, hsa-miR-103a-3p, hsa-miR-105-5p, hsa-miR-106a-5p, hsa-miR-106b-5p, hsa-miR-10a-5p, hsa-miR-10b-3p, hsa-miR-10b-5p, hsa-miR-1178-3p, hsa-miR-1181, hsa-miR-1184, hsa-miR-1185-1-3p, hsa-miR-1185-2-3p, hsa-miR-1203, hsa-miR-1206, hsa-miR-1207-3p, hsa-miR-122-5p, hsa-miR-1224-3p,
hsa-miR-1225-3p, hsa-miR-1226-3p, hsa-miR-1227-5p, hsa-miR-1229-3p, hsa-miR-1229-5p, hsa-miR-1233-5p, hsa-miR-1234-3p, hsa-miR-1236-3p, hsa-miR-124-3p, hsa-miR-124-5p, hsa-miR-1244, hsa-miR-1245a, hsa-miR-1246, hsa-miR-1247-3p, hsa-miR-1249-5p, hsa-miR-1253, hsa-miR-1255a, hsa-miR-1255b-5p, hsa-miR-125a-3p, hsa-miR-125a-5p, hsa-miR-125b-5p, hsa-miR-126-3p, hsa-miR-1260a, hsa-miR-1260b, hsa-miR-1262,
hsa-miR-1265, hsa-miR-127-3p, hsa-miR-1271-3p, hsa-miR-1273h-5p, hsa-miR-1275, hsa-miR-1277-5p, hsa-miR-128-3p, hsa-miR-1285-3p, hsa-miR-1285-5p, hsa-miR-1287-3p, hsa-miR-1288-5p, hsa-miR-1289, hsa-miR-129-1-3p, hsa-miR-129-2-3p, hsa-miR-129-5p, hsa-miR-1290, hsa-miR-1291, hsa-miR-1292-5p, hsa-miR-1293, hsa-miR-1294, hsa-miR-1301-5p, hsa-miR-1303, hsa-miR-1304-3p, hsa-miR-1307-3p, hsa-miR-130a-3p,
hsa-miR-130b-3p, hsa-miR-130b-5p, hsa-miR-132-3p, hsa-miR-133b, hsa-miR-134-5p, hsa-miR-1343-3p, hsa-miR-137-3p, hsa-miR-138-1-3p, hsa-miR-138-2-3p, hsa-miR-138-5p, hsa-miR-139-5p, hsa-miR-140-5p, hsa-miR-141-3p, hsa-miR-142-3p, hsa-miR-143-3p, hsa-miR-143-5p, hsa-miR-144-3p, hsa-miR-144-5p, hsa-miR-145-3p, hsa-miR-146b-3p, hsa-miR-148a-3p, hsa-miR-148b-3p, hsa-miR-149-3p, hsa-miR-149-5p, hsa-miR-150-5p,
hsa-miR-153-3p, hsa-miR-153-5p, hsa-miR-154-3p, hsa-miR-155-5p, hsa-miR-15a-5p, hsa-miR-15b-5p, hsa-miR-16-1-3p, hsa-miR-16-5p, hsa-miR-17-5p, hsa-miR-181a-2-3p, hsa-miR-181a-5p, hsa-miR-181b-5p, hsa-miR-181c-5p, hsa-miR-181d-3p, hsa-miR-181d-5p, hsa-miR-182-5p, hsa-miR-1827, hsa-miR-183-3p, hsa-miR-183-5p, hsa-miR-184, hsa-miR-185-3p, hsa-miR-185-5p, hsa-miR-186-3p, hsa-miR-186-5p, hsa-miR-188-5p,
hsa-miR-18a-3p, hsa-miR-18a-5p, hsa-miR-18b-5p, hsa-miR-190a-3p, hsa-miR-1910-3p, hsa-miR-1910-5p, hsa-miR-1913, hsa-miR-1915-5p, hsa-miR-192-3p, hsa-miR-192-5p, hsa-miR-193a-5p, hsa-miR-193b-3p, hsa-miR-193b-5p, hsa-miR-195-5p, hsa-miR-196a-3p, hsa-miR-196a-5p, hsa-miR-196b-5p, hsa-miR-197-3p, hsa-miR-197-5p, hsa-miR-1976, hsa-miR-199a-3p, hsa-miR-199a-5p, hsa-miR-199b-5p, hsa-miR-19a-3p, hsa-miR-19a-5p,
hsa-miR-19b-1-5p, hsa-miR-19b-2-5p, hsa-miR-19b-3p, hsa-miR-200a-3p, hsa-miR-200b-3p, hsa-miR-200c-3p, hsa-miR-202-5p, hsa-miR-203a-3p, hsa-miR-205-5p, hsa-miR-2052, hsa-miR-206, hsa-miR-20a-5p, hsa-miR-20b-5p, hsa-miR-21-3p, hsa-miR-21-5p, hsa-miR-2114-3p, hsa-miR-2115-5p, hsa-miR-2116-3p, hsa-miR-2117, hsa-miR-212-5p, hsa-miR-215-5p, hsa-miR-216a-3p, hsa-miR-216a-5p, hsa-miR-218-5p, hsa-miR-219b-3p,
hsa-miR-22-3p, hsa-miR-221-3p, hsa-miR-222-3p, hsa-miR-223-3p, hsa-miR-223-5p, hsa-miR-224-5p, hsa-miR-2355-5p, hsa-miR-2392, hsa-miR-23a-3p, hsa-miR-23b-3p, hsa-miR-24-3p, hsa-miR-2467-3p, hsa-miR-2467-5p, hsa-miR-25-3p, hsa-miR-25-5p, hsa-miR-26a-5p, hsa-miR-26b-5p, hsa-miR-27a-3p, hsa-miR-27a-5p, hsa-miR-27b-3p, hsa-miR-27b-5p, hsa-miR-297, hsa-miR-298, hsa-miR-29b-1-5p, hsa-miR-29b-3p,
hsa-miR-301a-3p, hsa-miR-301b-3p, hsa-miR-302a-3p, hsa-miR-302b-3p, hsa-miR-302c-3p, hsa-miR-302d-3p, hsa-miR-302e, hsa-miR-302f, hsa-miR-3065-5p, hsa-miR-30a-5p, hsa-miR-30b-3p, hsa-miR-30b-5p, hsa-miR-30c-5p, hsa-miR-30d-5p, hsa-miR-30e-5p, hsa-miR-31-3p, hsa-miR-3116, hsa-miR-3117-5p, hsa-miR-3120-3p, hsa-miR-3124-3p, hsa-miR-3127-3p, hsa-miR-3132, hsa-miR-3133, hsa-miR-3135b, hsa-miR-3140-3p,
hsa-miR-3145-3p, hsa-miR-3157-3p, hsa-miR-3160-3p, hsa-miR-3160-5p, hsa-miR-3162-3p, hsa-miR-3163, hsa-miR-3164, hsa-miR-3165, hsa-miR-3167, hsa-miR-3173-5p, hsa-miR-3175, hsa-miR-3176, hsa-miR-3177-5p, hsa-miR-3180-5p, hsa-miR-3183, hsa-miR-3185, hsa-miR-3187-5p, hsa-miR-3188, hsa-miR-3189-5p, hsa-miR-3190-3p, hsa-miR-3190-5p, hsa-miR-3191-5p, hsa-miR-3194-5p, hsa-miR-3199, hsa-miR-32-5p,
hsa-miR-3202, hsa-miR-320a-3p, hsa-miR-320b, hsa-miR-323a-3p, hsa-miR-324-3p, hsa-miR-324-5p, hsa-miR-326, hsa-miR-329-3p, hsa-miR-330-5p, hsa-miR-331-3p, hsa-miR-335-5p, hsa-miR-337-3p, hsa-miR-339-5p, hsa-miR-340-5p, hsa-miR-345-3p, hsa-miR-34a-5p, hsa-miR-34b-3p, hsa-miR-3614-3p, hsa-miR-3617-3p, hsa-miR-362-3p, hsa-miR-362-5p, hsa-miR-3622a-3p, hsa-miR-3622b-3p, hsa-miR-363-3p, hsa-miR-363-5p,
hsa-miR-3646, hsa-miR-3649, hsa-miR-3652, hsa-miR-3658, hsa-miR-365a-3p, hsa-miR-365a-5p, hsa-miR-365b-3p, hsa-miR-365b-5p, hsa-miR-3663-5p, hsa-miR-3665, hsa-miR-3666, hsa-miR-367-3p, hsa-miR-367-5p, hsa-miR-3670, hsa-miR-3671, hsa-miR-3672, hsa-miR-3675-3p, hsa-miR-3677-5p, hsa-miR-3679-3p, hsa-miR-3680-3p, hsa-miR-3681-3p, hsa-miR-3685, hsa-miR-3688-3p, hsa-miR-3689a-3p, hsa-miR-3689a-5p,
hsa-miR-3689b-3p, hsa-miR-3689b-5p, hsa-miR-3689c, hsa-miR-3689e, hsa-miR-3689f, hsa-miR-369-3p, hsa-miR-3691-3p, hsa-miR-3714, hsa-miR-371b-3p, hsa-miR-372-3p, hsa-miR-373-3p, hsa-miR-374a-5p, hsa-miR-374b-3p, hsa-miR-374b-5p, hsa-miR-375-3p, hsa-miR-377-3p, hsa-miR-378a-3p, hsa-miR-378a-5p, hsa-miR-378b, hsa-miR-378c, hsa-miR-378d, hsa-miR-378e, hsa-miR-378f, hsa-miR-378h, hsa-miR-378i,
hsa-miR-382-3p, hsa-miR-384, hsa-miR-3908, hsa-miR-3910, hsa-miR-3919, hsa-miR-3922-3p, hsa-miR-3925-5p, hsa-miR-3926, hsa-miR-3927-5p, hsa-miR-3929, hsa-miR-3934-3p, hsa-miR-3934-5p, hsa-miR-3941, hsa-miR-3975, hsa-miR-409-3p, hsa-miR-410-3p, hsa-miR-410-5p, hsa-miR-411-5p, hsa-miR-422a, hsa-miR-423-3p, hsa-miR-423-5p, hsa-miR-424-5p, hsa-miR-425-5p, hsa-miR-4252, hsa-miR-4260,
hsa-miR-4266, hsa-miR-4270, hsa-miR-4277, hsa-miR-4279, hsa-miR-4280, hsa-miR-4282, hsa-miR-4283, hsa-miR-4284, hsa-miR-4286, hsa-miR-4287, hsa-miR-429, hsa-miR-4295, hsa-miR-4300, hsa-miR-4305, hsa-miR-4306, hsa-miR-4307, hsa-miR-4311, hsa-miR-4316, hsa-miR-4320, hsa-miR-4326, hsa-miR-4330, hsa-miR-4418, hsa-miR-4421, hsa-miR-4423-5p, hsa-miR-4424,
hsa-miR-4430, hsa-miR-4433a-3p, hsa-miR-4433a-5p, hsa-miR-4433b-5p, hsa-miR-4438, hsa-miR-4441, hsa-miR-4447, hsa-miR-4449, hsa-miR-4452, hsa-miR-4454, hsa-miR-4470, hsa-miR-4472, hsa-miR-4475, hsa-miR-4476, hsa-miR-4477b, hsa-miR-4478, hsa-miR-448, hsa-miR-4483, hsa-miR-4484, hsa-miR-4485-5p, hsa-miR-4487, hsa-miR-4489, hsa-miR-449b-3p, hsa-miR-450a-2-3p, hsa-miR-450b-5p,
hsa-miR-4511, hsa-miR-4516, hsa-miR-451a, hsa-miR-452-5p, hsa-miR-4524a-5p, hsa-miR-4524b-5p, hsa-miR-4525, hsa-miR-4533, hsa-miR-454-3p, hsa-miR-455-3p, hsa-miR-4635, hsa-miR-4638-3p, hsa-miR-4638-5p, hsa-miR-4639-3p, hsa-miR-4641, hsa-miR-4643, hsa-miR-4644, hsa-miR-4646-3p, hsa-miR-4649-3p, hsa-miR-4659a-3p, hsa-miR-4659b-3p, hsa-miR-466, hsa-miR-4660, hsa-miR-4661-3p, hsa-miR-4662a-5p,
hsa-miR-4665-5p, hsa-miR-4668-5p, hsa-miR-4676-3p, hsa-miR-4679, hsa-miR-4682, hsa-miR-4684-5p, hsa-miR-4685-3p, hsa-miR-4685-5p, hsa-miR-4687-5p, hsa-miR-4689, hsa-miR-4690-3p, hsa-miR-4695-5p, hsa-miR-4698, hsa-miR-4699-5p, hsa-miR-4701-3p, hsa-miR-4701-5p, hsa-miR-4707-3p, hsa-miR-4709-3p, hsa-miR-4713-5p, hsa-miR-4719, hsa-miR-4720-3p, hsa-miR-4722-3p, hsa-miR-4722-5p, hsa-miR-4723-3p, hsa-miR-4723-5p,
hsa-miR-4728-5p, hsa-miR-4731-5p, hsa-miR-4735-3p, hsa-miR-4736, hsa-miR-4742-3p, hsa-miR-4744, hsa-miR-4753-3p, hsa-miR-4753-5p, hsa-miR-4756-3p, hsa-miR-4757-3p, hsa-miR-4757-5p, hsa-miR-4758-3p, hsa-miR-4760-5p, hsa-miR-4762-5p, hsa-miR-4763-5p, hsa-miR-4766-5p, hsa-miR-4768-3p, hsa-miR-4768-5p, hsa-miR-4772-3p, hsa-miR-4773, hsa-miR-4775, hsa-miR-4777-5p, hsa-miR-4778-3p, hsa-miR-4778-5p, hsa-miR-4779,
hsa-miR-4780, hsa-miR-4786-5p, hsa-miR-4789-3p, hsa-miR-4789-5p, hsa-miR-4793-3p, hsa-miR-4793-5p, hsa-miR-4795-3p, hsa-miR-4795-5p, hsa-miR-4797-5p, hsa-miR-4799-5p, hsa-miR-4804-3p, hsa-miR-483-5p, hsa-miR-484, hsa-miR-485-3p, hsa-miR-485-5p, hsa-miR-487a-3p, hsa-miR-487a-5p, hsa-miR-487b-5p, hsa-miR-490-5p, hsa-miR-494-3p, hsa-miR-495-3p, hsa-miR-496, hsa-miR-497-5p, hsa-miR-498-5p, hsa-miR-5001-3p,
hsa-miR-5008-5p, hsa-miR-500a-3p, hsa-miR-500b-3p, hsa-miR-500b-5p, hsa-miR-501-5p, hsa-miR-5010-5p, hsa-miR-5011-5p, hsa-miR-503-5p, hsa-miR-504-3p, hsa-miR-505-5p, hsa-miR-506-3p, hsa-miR-507, hsa-miR-508-5p, hsa-miR-5088-3p, hsa-miR-5089-5p, hsa-miR-509-3-5p, hsa-miR-509-5p, hsa-miR-5093, hsa-miR-511-3p, hsa-miR-512-3p, hsa-miR-512-5p, hsa-miR-516a-3p, hsa-miR-516b-3p, hsa-miR-5189-5p, hsa-miR-518a-5p,
hsa-miR-518c-5p, hsa-miR-518d-5p, hsa-miR-518e-5p, hsa-miR-518f-5p, hsa-miR-5193, hsa-miR-5196-3p, hsa-miR-519a-3p, hsa-miR-519a-5p, hsa-miR-519b-3p, hsa-miR-519b-5p, hsa-miR-519c-3p, hsa-miR-519c-5p, hsa-miR-519d-3p, hsa-miR-520a-3p, hsa-miR-520a-5p, hsa-miR-520b-3p, hsa-miR-520c-3p, hsa-miR-520c-5p, hsa-miR-520d-3p, hsa-miR-520d-5p, hsa-miR-520e-3p, hsa-miR-520f-5p, hsa-miR-520g-3p, hsa-miR-520h, hsa-miR-522-5p,
hsa-miR-523-5p, hsa-miR-524-5p, hsa-miR-525-5p, hsa-miR-526a-5p, hsa-miR-527, hsa-miR-532-3p, hsa-miR-539-3p, hsa-miR-541-3p, hsa-miR-541-5p, hsa-miR-542-3p, hsa-miR-544a, hsa-miR-544b, hsa-miR-548a-3p, hsa-miR-548aa, hsa-miR-548ae-3p, hsa-miR-548ah-3p, hsa-miR-548aj-3p, hsa-miR-548am-3p, hsa-miR-548an, hsa-miR-548ap-3p, hsa-miR-548aq-3p, hsa-miR-548ar-3p, hsa-miR-548as-3p, hsa-miR-548at-3p, hsa-miR-548at-5p,
hsa-miR-548aw, hsa-miR-548ay-3p, hsa-miR-548az-3p, hsa-miR-548az-5p, hsa-miR-548b-3p, hsa-miR-548c-3p, hsa-miR-548e-3p, hsa-miR-548e-5p, hsa-miR-548f-3p, hsa-miR-548g-3p, hsa-miR-548j-3p, hsa-miR-548n, hsa-miR-548s, hsa-miR-548t-3p, hsa-miR-548t-5p, hsa-miR-548x-3p, hsa-miR-549a-3p, hsa-miR-550a-3-5p, hsa-miR-550a-3p, hsa-miR-550a-5p, hsa-miR-550b-2-5p, hsa-miR-552-3p, hsa-miR-557, hsa-miR-5571-3p, hsa-miR-5571-5p,
hsa-miR-5572, hsa-miR-558, hsa-miR-5580-3p, hsa-miR-5581-3p, hsa-miR-5582-3p, hsa-miR-5585-3p, hsa-miR-5586-3p, hsa-miR-5589-5p, hsa-miR-5591-5p, hsa-miR-561-3p, hsa-miR-564, hsa-miR-567, hsa-miR-5681a, hsa-miR-5683, hsa-miR-5685, hsa-miR-5690, hsa-miR-5692a, hsa-miR-5692b, hsa-miR-5692c, hsa-miR-5693, hsa-miR-5694, hsa-miR-5698, hsa-miR-5699-3p, hsa-miR-5699-5p, hsa-miR-570-3p,
hsa-miR-577, hsa-miR-578, hsa-miR-580-3p, hsa-miR-580-5p, hsa-miR-582-3p, hsa-miR-582-5p, hsa-miR-588, hsa-miR-590-3p, hsa-miR-593-3p, hsa-miR-595, hsa-miR-603, hsa-miR-605-3p, hsa-miR-605-5p, hsa-miR-607, hsa-miR-6073, hsa-miR-6076, hsa-miR-6077, hsa-miR-6078, hsa-miR-6081, hsa-miR-6084, hsa-miR-6089, hsa-miR-6090, hsa-miR-610, hsa-miR-612, hsa-miR-615-3p,
hsa-miR-618, hsa-miR-619-5p, hsa-miR-625-3p, hsa-miR-625-5p, hsa-miR-627-3p, hsa-miR-636, hsa-miR-637, hsa-miR-640, hsa-miR-643, hsa-miR-646, hsa-miR-648, hsa-miR-6499-3p, hsa-miR-6501-3p, hsa-miR-6501-5p, hsa-miR-6502-3p, hsa-miR-6502-5p, hsa-miR-6503-3p, hsa-miR-6504-3p, hsa-miR-6506-5p, hsa-miR-6507-3p, hsa-miR-6509-3p, hsa-miR-6509-5p, hsa-miR-6511a-5p, hsa-miR-6512-3p, hsa-miR-6512-5p,
hsa-miR-6516-5p, hsa-miR-654-3p, hsa-miR-654-5p, hsa-miR-655-5p, hsa-miR-658, hsa-miR-659-3p, hsa-miR-660-3p, hsa-miR-661, hsa-miR-663a, hsa-miR-665, hsa-miR-668-3p, hsa-miR-6720-3p, hsa-miR-6720-5p, hsa-miR-6726-5p, hsa-miR-6727-3p, hsa-miR-6728-3p, hsa-miR-6731-5p, hsa-miR-6732-3p, hsa-miR-6732-5p, hsa-miR-6736-3p, hsa-miR-6736-5p, hsa-miR-6740-5p, hsa-miR-6741-3p, hsa-miR-6741-5p, hsa-miR-6742-3p,
hsa-miR-6744-3p, hsa-miR-6745, hsa-miR-6746-5p, hsa-miR-6747-3p, hsa-miR-6747-5p, hsa-miR-6748-3p, hsa-miR-6749-3p, hsa-miR-6752-5p, hsa-miR-6753-5p, hsa-miR-6754-5p, hsa-miR-6756-3p, hsa-miR-6756-5p, hsa-miR-6757-3p, hsa-miR-6758-5p, hsa-miR-676-5p, hsa-miR-6760-5p, hsa-miR-6762-3p, hsa-miR-6764-3p, hsa-miR-6765-3p, hsa-miR-6766-5p, hsa-miR-6768-3p, hsa-miR-6769a-5p, hsa-miR-6769b-3p, hsa-miR-6769b-5p, hsa-miR-6771-3p,
hsa-miR-6771-5p, hsa-miR-6775-3p, hsa-miR-6778-3p, hsa-miR-6778-5p, hsa-miR-6779-3p, hsa-miR-6779-5p, hsa-miR-6780a-5p, hsa-miR-6783-3p, hsa-miR-6785-5p, hsa-miR-6787-3p, hsa-miR-6789-3p, hsa-miR-6790-3p, hsa-miR-6791-3p, hsa-miR-6797-3p, hsa-miR-6797-5p, hsa-miR-6799-3p, hsa-miR-6799-5p, hsa-miR-6801-5p, hsa-miR-6805-5p, hsa-miR-6807-5p, hsa-miR-6808-5p, hsa-miR-6809-3p, hsa-miR-6814-5p, hsa-miR-6817-3p, hsa-miR-6818-3p,
hsa-miR-6819-3p, hsa-miR-6820-3p, hsa-miR-6821-3p, hsa-miR-6823-3p, hsa-miR-6824-3p, hsa-miR-6825-5p, hsa-miR-6826-3p, hsa-miR-6827-5p, hsa-miR-6829-3p, hsa-miR-6830-5p, hsa-miR-6832-3p, hsa-miR-6832-5p, hsa-miR-6833-3p, hsa-miR-6835-3p, hsa-miR-6837-3p, hsa-miR-6837-5p, hsa-miR-6838-3p, hsa-miR-6838-5p, hsa-miR-6840-3p, hsa-miR-6841-5p, hsa-miR-6842-5p, hsa-miR-6845-3p, hsa-miR-6849-3p, hsa-miR-6852-5p, hsa-miR-6853-3p,
hsa-miR-6856-3p, hsa-miR-6856-5p, hsa-miR-6860, hsa-miR-6864-3p, hsa-miR-6866-3p, hsa-miR-6867-5p, hsa-miR-6870-5p, hsa-miR-6871-3p, hsa-miR-6872-3p, hsa-miR-6873-3p, hsa-miR-6875-3p, hsa-miR-6876-5p, hsa-miR-6877-3p, hsa-miR-6878-3p, hsa-miR-6878-5p, hsa-miR-6880-5p, hsa-miR-6882-3p, hsa-miR-6883-5p, hsa-miR-6884-3p, hsa-miR-6884-5p, hsa-miR-6885-3p, hsa-miR-6889-3p, hsa-miR-6890-3p, hsa-miR-6892-5p, hsa-miR-6893-5p,
hsa-miR-6894-3p, hsa-miR-6895-3p, hsa-miR-7-1-3p, hsa-miR-7-2-3p, hsa-miR-7-5p, hsa-miR-708-5p, hsa-miR-7106-3p, hsa-miR-7106-5p, hsa-miR-7110-3p, hsa-miR-7110-5p, hsa-miR-7111-5p, hsa-miR-7113-5p, hsa-miR-7150, hsa-miR-7151-3p, hsa-miR-7152-3p, hsa-miR-7156-3p, hsa-miR-7158-5p, hsa-miR-7160-5p, hsa-miR-7162-3p, hsa-miR-7162-5p, hsa-miR-744-3p, hsa-miR-744-5p, hsa-miR-759, hsa-miR-764, hsa-miR-765,
hsa-miR-766-3p, hsa-miR-767-5p, hsa-miR-7703, hsa-miR-7846-3p, hsa-miR-7855-5p, hsa-miR-7856-5p, hsa-miR-7976, hsa-miR-7977, hsa-miR-8052, hsa-miR-8055, hsa-miR-8061, hsa-miR-8062, hsa-miR-8063, hsa-miR-8065, hsa-miR-8069, hsa-miR-8071, hsa-miR-8074, hsa-miR-8076, hsa-miR-8077, hsa-miR-8079, hsa-miR-8081, hsa-miR-8084, hsa-miR-8085, hsa-miR-8485, hsa-miR-874-3p,
hsa-miR-876-5p, hsa-miR-877-3p, hsa-miR-889-3p, hsa-miR-890, hsa-miR-891a-3p, hsa-miR-892c-3p, hsa-miR-892c-5p, hsa-miR-9-3p, hsa-miR-9-5p, hsa-miR-920, hsa-miR-922, hsa-miR-92a-2-5p, hsa-miR-92a-3p, hsa-miR-92b-3p, hsa-miR-93-5p, hsa-miR-939-3p, hsa-miR-940, hsa-miR-942-3p, hsa-miR-943, hsa-miR-944, hsa-miR-9500, hsa-miR-96-3p, hsa-miR-96-5p, hsa-miR-98-5p, hsa-miR-99a-5p,
hsa-miR-99b-5p

microRNA set: phosphorylation (GO:0016310)
